Gene list: PMC2871799__F6
Species: Homo sapiens
Database: Harmonizome dataset PFOCR Pathway Figure Associations 2023
Description: Human endometrial receptivity (Pathway Figure Optical Character Recognition, )
Study: PMC2871799
Link: https://pfocr.wikipathways.org/figures/PMC2871799__F6.html
Set type: pathway

Genes (22):
BDKRB2, BMP6, BMPR2, C2, C3, CHRD, DCN, F2, FGB, FST, ITGAL, ITGB2, JAM3, MASP1, MB, PLG, PROC, PROS1, RAC2, SERPINF2, SMAD3, TGFBR1
